# Entry of Influenza Virion into Host Cell via Endocytosis

Organism: Homo sapiens
Source: miEAA, miRPathDB Reactome mature

microRNAs (2):
- hsa-miR-155-5p
- hsa-miR-485-3p
